GO term: histone methyltransferase inhibitor activity
Species: Homo sapiens
Database: Gene Ontology annotations
Description: Binds to and stops, prevents or reduces the activity of a histone methyltransferase.
Identifier: GO:0180000
Parent terms: is a enzyme inhibitor activity
Aspect: molecular function
Evidence codes: IDA direct assay

Genes annotated directly (1):
- EZHIP (EZH inhibitory protein): enables, IDA (has input EZH2) PMID:30923826
